# RNF2 18974828 ChIP-Seq MESCs Mouse

Organism: Mus musculus
Source: Enrichr library ChEA 2022
Set type: target genes near binding peaks of a transcription factor in ChIP experiments
Resource: https://maayanlab.cloud/chea3/

Genes (1066):
Mmp27, Gdf10, Lpl, Ret, Sp5, Pcdh17, Spock1, Clcc1, Onecut3, Sypl2, Cdc50b, Kif1a, Nfic, Foxd4, Foxl2, Tmem132e, Cyp27b1, Cyp19a1, Ecel1, Disc1, Irf2, Hoxc5, Prss23, Sox4, Prr15,
Cilp2, Kcng3, Onecut1, Sstr1, Icmt, Trim47, Socs1, Smarcd3, Gsc, Foxc2, Edn1, Dpp10, Fbn1, Hlf, Shc4, Fgf8, Ets1, Tmtc1, Ripk2, Cd83, Camk4, Megf11, Foxl1, Slit2, Cdh2,
Oprd1, Islr2, Wnt7b, Gata3, Myb, Mllt3, Clcf1, Gdpd5, Ccpg1, Frzb, Ppargc1b, Kcnk12, Lypd1, Esx1, Chrna5, Jph1, Fbn2, Lrfn5, Hoxc6, Hs3st2, Galnt3, Bcl2l11, Col4a1, Gadd45g, Hoxa2,
Kcnq1, Emid1, Snap91, Arsi, Hmx1, Pllp, Hoxa11, Mcam, Hmga2, Wnt9a, Tbx21, Wnk2, Hs6st2, Aebp1, Nbl1, Scn7a, Ptger4, Lats2, Slc18a3, C1ql2, Efna5, Lgals7, Tbx1, Calcr, Bmper,
Slc2a10, Osr1, Antxr2, Dlx1, Sema3f, Adam11, Senp1, Kcna6, Bcor, Rab6b, Grem1, Rasl10b, Mafa, P2ry1, Adra2c, Casp7, Gata2, Hoxa3, Sim2, Fzd2, Bace2, Foxd2, Phtf2, Ccr10, Ccr9, Nfia,
Ryr2, Tbc1d1, Duox2, Arsb, Epha7, Nsg1, Mapk12, Pdgfra, Caskin1, Rab3a, Camkk1, Plekha2, Cachd1, Mdga1, Rragd, Metrnl, Crabp1, Dll4, Rprml, Fev, Mesp1, Prkg2, Clstn1, Grin2b, Adamts3,
Atoh1, Hcn4, Twf1, Tmem132d, Ier5, Cpeb1, Lipg, Bmp6, Slc4a4, Irx1, Vax1, Prdm16, Egflam, Cnih3, Atp1a3, Dusp26, Fosl2, Bcorl1, Ntrk3, Dscaml1, Npnt, Rcsd1, Gpc6, Dlgap2, Tbx18,
Ak5, Spsb1, Hoxa10, Nrgn, Msx2, Lrrk1, Tbx4, Hmx2, Olig2, Flt3, Capn2, Cyp26a1, Atp11a, Hes2, Nol4, Nefl, Lgr5, Kcnc4, Hoxc11, Prkag2, Prima1, Tdrd6, Dach1, Colec12, Slc9a2,
Afg3l2, Sox3, Dbx1, Coch, Sox8, Astn2, Igsf21, Hoxa5, Tnfaip2, Dusp4, Bach2, Fbxo32, Kcnk13, Shh, Rnd1, Dmrta2, Arhgef17, Plekhh3, Scn4b, Mab21l1, Fgfr2, Kremen2, Rspo1, Mmp16, Hoxb6,
Col4a2, Ncam1, Cacna1g, Rtn1, Wnt11, Npr3, St3gal1, Hoxd11, Six6, Ptpru, Ikzf3, Jazf1, Rai1, Sfrp2, Slc24a2, Jph3, Kin, Gad1, Epha4, Kcnj4, Nkx2-5, Pcdh7, Cdkn2c, Cdh11, Ppp1r9b,
Pax9, Rasgrf1, Foxd3, Fdps, Usp44, Zic5, Otx1, Rgs7bp, Sez6, Zfpm1, Sema6d, Zbtb24, Gfra2, Irx5, Tbc1d4, Nhlh2, Hrk, Grp, Ptprm, Ppme1, Gdnf, Pxt1, Ugt1a1, Ina, Nr4a2,
Abca3, Rgma, Ocln, Rgs20, Onecut2, St8sia2, Gnal, Aff3, Zcwpw1, Rgs6, Fgf9, Sall3, Epha5, Commd3, Hoxd12, Nebl, Zbtb7c, Cldn3, Parp12, Hoxb13, Dgkg, Maf, Sox7, Otp, Rab20,
Prom1, Unc5d, Myo5b, Gramd1b, Chrm3, Cebpa, Fgfr3, Cntnap1, Prrx1, Pde4a, Nin, Nfil3, Sp8, Slitrk2, Kif21b, Emx2, Gpc1, Cdx2, Bin1, Hey1, Hoxa13, Cited1, Pfdn4, Rims4, Kcnd3,
Slc1a2, Scyl1, Hoxd8, Crtc3, Lcn9, Rftn1, Bcl2, Extl1, Slc7a8, C1ql1, Nkx2-4, Gpr176, Foxa1, Lhx9, Apoa4, Hsf4, Nkd1, Dpysl4, Parp8, C1ql3, Sdc1, Bahd1, Slc43a1, Foxe1, Adra1d,
Cxcr4, Foxf2, Zhx1, Hspa2, Pax8, Foxd1, Meox2, Adam12, Fgf3, Dpf3, Kif17, Thbd, Lox, Htra4, Pcdh8, Rreb1, Foxa2, Itpkb, Prkce, Wnt6, Klhl14, Kcns3, Lbh, Bcl11b, Evx2,
Pgr, Boc, Tshz1, Adamts15, Cited4, Plxnc1, Fzd4, Mgll, Aqp5, Glis1, Klhdc8a, Barx2, Ebf2, Hand2, Pax3, Cadm2, Popdc3, Cryba2, Kcnc2, Lonrf3, Kcna1, Clstn2, Hrh3, Cables1, Nkx2-2,
Grb10, Kirrel3, Prss12, Cadm3, Gpr150, Bnc1, Wnt5a, Hs6st3, Bcan, Lrig1, Olig3, Irf8, Kctd1, Reln, Syt6, Six3, Setd7, Tbx15, Aldh1a2, Sema5b, Nrp2, Sox18, Pax7, Sfrp5, Satb2,
Cdh8, Ntng1, Sema6a, Ascl1, Ihh, Grb14, Esr2, Hoxb4, Sox9, Npffr2, Oxtr, Hoxd3, Ebf1, Igfbpl1, Tmem179, Npr2, Nr2e1, Prap1, Ncald, Fxyd1, Znhit3, Lbx1, Hs3st3b1, Apof, Itpka,
Kctd8, Rtn4r, Adcy5, Id4, Nr5a1, Htr1b, Fgf5, Slc9a5, Egr3, Scn5a, Cpne7, Nfatc1, Dcbld1, Rassf2, Jun, Lyn, Sgpp2, Adamts2, Ahsg, Msx1, Neurog3, Igf2bp3, Adrb1, Nrg3, Trib2,
Slc24a4, Foxb1, Ovol2, Lrat, Xrcc5, Galnt12, Pax2, Lrp2, Notch1, Crhr1, Rhobtb1, Klrg2, Mc4r, Ptf1a, Siah2, Galnt6, Smad6, Epha6, Dmrt2, Irx4, Fjx1, Olfm2, Sntg1, Homer2, Col15a1,
Hoxc10, Kcnk1, Auts2, Tshz3, Adcy8, Cdkn1c, Otop1, Hoxa9, Pde3b, Klhdc1, Chst2, Irf5, Nkx6-1, Pknox2, Insm2, Rfx4, Dnaja4, Tacstd2, Epha10, Fzd10, Msc, Tbx2, Panx2, Shroom1, Kcna2,
Egr2, Prokr2, En2, Htr1a, Atp8b1, Abtb2, Npy, Id3, Mixl1, Shox2, Sh3pxd2a, Helt, Pcdh18, Tmem108, Nkx2-3, Cacna1e, Adamts1, Adamts5, Hoxa6, Brms1l, Dgat2, Spock3, Scube2, Gprc5c, Sim1, Cbx4,
Shank3, Pkp1, Wnt3, Mxi1, Rgs17, Hpcal4, Chd3, Dhrs3, Isl2, Ucn, Ctnnd2, Atoh8, Cerk, Ust, Dpysl5, Pdgfb, Lfng, Gnas, Tlx2, Htra1, Gpr88, Arg2, Comp, Nxph1, Srms,
Edil3, Sorbs1, Rora, Zc3hav1, Sfmbt2, B3gat2, Grin2c, Adam30, Ctdspl, Agpat1, Lhx1, Tubg2, P4ha2, Lin7a, Pag1, Pappa, Mmp15, Nmnat2, Flnc, Zhx2, Has2, Nat8l, Bmp4, Nr2f2, Cxcl14, Rnf150,
Dlx4, Pou4f2, Gfod1, Fut4, Hoxc8, Alx4, Ltk, Hhip, Hoxc4, Irx6, Lrsam1, Dlx2, Lbx2, Prok2, Hs3st5, Sphk1, Nog, Hcrtr1, Ntn4, Zfpm2, Adra2a, Smarca2, Kdr, Nefm, Eomes,
Hoxb2, Egln3, Vash2, Dll1, Phox2a, Wnt10b, Myh8, Gdf6, Adamts19, Foxq1, Stk32a, Dhh, Gfra1, Hoxb8, Adcy9, Otx2, Rspo2, Ppp1r3b, Sorcs3, Ptprt, Tesc, Ptprz1, Lmo2, Pde8a, Avpr1a,
Csmd1, Uncx, Zic2, Wnt2b, Phox2b, Lhx6, Pcdhac2, Sdk2, Gbx1, Ptpn5, Col12a1, Grm1, Six2, Tnfsf9, Slc16a2, Glis3, Mapt, Mafb, Mapk9, Podxl, Gas6, Vgll2, Nrp1, Syt12, Pbx3,
Ptpn14, Ephb1, Prdm6, Stk32c, Bicc1, Rhbdl3, Trim9, Chrd, Evx1, Prdm13, Col14a1, Pou3f3, Ptpn18, Shc3, Cyp1b1, Grid1, Gabbr2, Chat, Grm8, Pax1, Fezf2, Olig1, Eif4g3, Irx2, B4galnt1,
Abcg4, Gfi1, Prdm14, Scarf2, Galr1, Hoxd9, Fibcd1, Scrt1, Unc5c, Esrrb, Ovol1, Rxfp3, Grip1, Fgf12, Emilin3, Ebf3, Tmem163, Foxo6, Asah1, Srd5a2, Ints7, Adra1a, Cyp24a1, Hes5, Ngef,
Grik3, Rasl10a, Tgfb1, Apobec4, Nrxn2, Gdf7, Slc16a9, Tlx3, Adra2b, Sema5a, Osr2, Eya4, Hivep2, Kcnk4, Zmiz1, Bdnf, Hand1, Lef1, Rgs10, Gfra4, Camk1d, Sp9, Sox11, Hoxc13, Cacna2d2,
B4galnt2, Nes, Nkx1-2, Pou3f1, Flt1, Nfix, Enpp1, Gad2, Ppp2r2c, Tmcc3, Bmp3, Kcnma1, Emilin2, Ppm1e, Cacna1h, Prkg1, Negr1, Runx1, Hoxc9, Prickle1, Pdlim2, Efna3, Itgb1, Npas1, Grm7,
Dlk1, Dmrt1, Foxp2, Efhd1, Zbtb16, Atxn1, Sfrp1, Kl, Neurod2, Ccbe1, Kcnk9, Cdh3, Nexn, Hpse, Htr6, Cacna1i, Vldlr, Barhl2, Hoxa7, Fst, Kcnk15, Hoxb3, Dmbx1, Apoa1, Mapk11,
Hoxc12, Chst7, Ppm1l, Hs3st3a1, Wnt9b, Egr4, Col13a1, Cds1, St8sia6, Cr2, Adamts8, Hoxb7, Wnt1, Smo, Rgs9bp, Nt5e, Nell1, Cdh4, Cldn23, Nphs2, Clic6, Emx1, Fat4, Tbx20, Gabra5,
Galnt14, Wnt7a, Kazald1, Npr1, Sox17, Foxc1, Sirpa, Slc39a8, Tll1, Cxcl12, Fgf16, Hoxb5, Sox1, Cacng4, Tgfb2, Ascl2, Appbp2, Nptx1, Dlx5, Il15ra, Adcy1, Vgf, Hic1, Inhbb, Irx3,
Pitx3, Fzd8, Fli1, Ar, Plau, Prox1, Gpr50, Cldn11, Znrf4, Cdkn2a, Lrrc7, Tox, Cxxc4, Sgpp1, Nkx6-2, Foxb2, Rcc1, Stxbp6, Pax6, Gas1, Rgl3, Hes7, Nr2f1, Pcdh10, Lhx2,
Dlx3, Bmi1, Gpr27, Mpp3, Lmx1a, Efs, Thpo, Sox13, Hoxb1, Ntn1, Zdhhc14, Npas2, Fzd1, Wnt3a, Pcdh1, Pitpnm3, Nrk, Cbln1, Sez6l, Stac2, Retsat, Col25a1, Rtn4rl1, Atp2b3, Tgfbr3,
Chst8, Nell2, Adamts7, Slc5a1, Snph, Spon1, Neurog2, Hoxd13, Adm, Twist2, Ebf4, St8sia1, Egln1, Cdk5r2, Rax, Fstl4, Col2a1, App, Gata5, Ntrk2, Ppm1m, Col27a1, C1ql4, Paqr9, Unc5b,
Hoxb9, Vax2, Svep1, Igf2bp2, Kcnk2, Lhx8, Sidt1, Duoxa2, Tlx1, Cacnb2, L3mbtl3, Nkx3-1, Pstpip2, Ptger3, Igfbp5, Caln1, Vwc2, Osbpl6, Lrrn2, Lhfpl3, Ripk4, Mkx, Apln, Spsb4, Lmx1b,
Zic1, Pcdh11x, Bmp2, Pou4f3, Insm1, Stk39, Cacna2d3, Nags, Alx3, Gpc3, Foxg1, Slc35d3, Elovl4, Dmrt3, Bmp7, Doc2b, Phldb1, Dio3, Acvrl1, Ghsr, Foxe3, Mn1, Hmx3, Pitx1, Igf2,
Frem2, Kctd12, Sobp, Bcl11a, Grhl2, Cbx8, Pitx2, Plxnd1, Arhgap10, Ltbp2, Cd244a, She, Ppp1r1b, Nrn1, Wt1, Jag1, Pde10a, Smoc2, Fads3, Gab2, Slc30a10, Gata6, Lpgat1, Bmp1, Camk2d,
Plxna4, Gabra1, Cdh22, Tsc22d3, Lrrtm1, Crlf1, Sntb1, Wnt10a, Lhx5, Aox1, Barx1, Adora1, Myrip, Ssbp2, Gprc5b, Npas3, Hapln4, Vcan, Grik1, Pou3f2, Dusp2, Six1, Cacnb4, Sox21, Arhgap20,
Hoxd10, Neurog1, Rtn4rl2, Slc6a5, Plekho1, Dkk2, Tbr1, Slc30a3, Tnxb, Slc6a4, Prkch, Irs4, Fgf20, Ccnd2, Brsk2, Zfhx4, Ptrh2, Gp1bb, Fads6, Flrt2, Camk2n1, Ppm1h, Stxbp5, Cpeb2, Gata4,
Tgfbr2, En1, Tmem181a, Efnb2, Pthlh, Aldh1a3, Pde3a, Irs1, Meis1, Tulp1, Hr, Tpm1, Fras1

Study: PMID:18974828
